# Endothelial cells, Blood

Organism: Mus musculus
Source: singleCellBase
Tissue: Blood

Markers, PMID 29311656 (3):
- Cdh5 (cadherin 5)
- Etv2 (ets variant 2)
- Pecam1 (platelet/endothelial cell adhesion molecule 1)

Markers, PMID 31934494 (3):
Vwf Cd34 Pecam1

Markers, PMID 31130381 (1):
Cdh5

Markers, PMID 31871321 (4):
- Sca1
- Cdh5 (cadherin 5)
- Pecam1 (platelet/endothelial cell adhesion molecule 1)
- Ly6a (lymphocyte antigen 6 family member A)

Markers, PMID 31871321 (3):
Cdh5, Emcn, Pecam1

Subtypes: Endothelial progenitors; Bone marrow-derived endothelial cells (BMECS); Arterial Ecs; Sinusoidal ECs
Papers: Defining murine organogenesis at single-cell resolution reveals a role for the leukotriene pathway in regulating blood progenitor formation | Focal adhesion protein Kindlin-2 regulates bone homeostasis in Mouse | A Cellular Taxonomy of the Bone Marrow Stroma in Homeostasis and Leukemia | Combined single-cell and spatial transcriptomics reveal the molecular, cellular and spatial bone marrow niche organization
